# CAPNS1

Organism: Homo sapiens
Source: miEAA, NPInter precursor

microRNAs (3):
- hsa-mir-320a
- hsa-mir-6838
- hsa-mir-99a
